hypolipoproteinemia
Caenorhabditis elegans, Alliance of Genome Resources disease annotations

A lipid metabolism disorder that is characterized by unusually low levels of fats in the blood.

Identifier: DOID:1387
Synonyms: hypolipoproteinaemia; hypolipoproteinemias; hypoprebetalipoproteinemia
Parent terms: is a lipid metabolism disorder; is a Dyslipidemias
Child terms with annotated genes: abetalipoproteinemia (1); hypobetalipoproteinemia (5); Norum disease (1); Hypoalphalipoproteinemias (2)
Evidence codes: IEA electronic annotation

Associated genes (1):
- abt-2 (ABC transporter domain-containing protein): implicated via orthology, IEA based on ABCA1 (Hsa)

Further genes annotated to more specific terms (6):
dsc-4, ensh-1, plag-15, sar-1, Y54F10AR.1, Y71G12B.17
